X-linked deafness 2
Xenopus laevis, Alliance of Genome Resources disease annotations

An X-linked nonsyndromic deafness characterized by progressive conductive and sensorineural hearing loss and pathognomonic inner ear anomalies that has material basis in hemizygous or homozygous mutation in POU3F4 or upstream regulatory elements of this gene on chromosome Xq21.1.

Identifier: DOID:0111737
Synonyms: Deafness 3, conductive, with stapes fixation; Deafness, Conductive, with Stapes Fixation; DFN3; DFNX2; mixed deafness with perilymphatic gusher; Nance deafness
Parent terms: is a X-linked nonsyndromic deafness; is a Conductive Hearing Loss
Evidence codes: IEA electronic annotation

Associated genes (2):
- pou3f4.L (POU class 3 homeobox 4 L homeolog): implicated via orthology, IEA based on POU3F4 (Hsa)
- pou3f4.S (POU class 3 homeobox 4 S homeolog): implicated via orthology, IEA based on POU3F4 (Hsa)
